Set: PMC5386578-cddis201787x2.xlsx-Table S3-CD95L-induced IR INSR
Species: Homo sapiens
Database: Enrichr library Rummagene kinases
Study: PMC5386578
Set type: gene sets mined from supplementary tables of open-access papers
Resource: https://rummagene.com/

Genes (18):
CCL18, CCL3, CCL3L1, CCL3L3, CSF1, CXCL11, CXCL12, FGF2, IL19, IL20RB, MMP16, MMP19, MMP20, MMP25, SIGIRR, TGFBR1, THBS2, TNFRSF11B
